Organism: Gallus gallus
Source: Gene Ontology annotations
Aspect: molecular function
Evidence codes: EXP inferred from experiment; IBA biological aspect of ancestor; IEA electronic annotation

Genes annotated directly (4):
- DNASE1L3: enables, IBA
- DNASE1: enables, EXP PMID:12739897; IEA; IBA
- DICER1 (dicer 1, ribonuclease III): enables, IBA
- DNASE1L2: enables, IBA

GO term: deoxyribonuclease I activity
Catalysis of the endonucleolytic cleavage of DNA to 5'-phosphodinucleotide and 5'-phosphooligonucleotide end products.
Identifier: GO:0004530
Parent terms: is a DNA endonuclease activity, producing 5'-phosphomonoesters
